Organism: Homo sapiens
Source: Harmonizome dataset COSMIC Cell Line Gene CNV Profiles
Set type: cell line
Association: gene-cell line associations by copy number variation of gene across cell lines
Measurement: copy number variation by microarray

High copy number (71):
TREML4, TREM1, TREM2, ADCY10P1, UNC5CL, OARD1, TREML5P, APOBEC2, TREML3P, TSPO2, NFYA, TREML2, TREML1, MDFI, TDRG1, KCNK16, FRS3, TOMM6, KCNK17, PRICKLE4, LRFN2, TFEB, FOXP4, MIR4641, NCR2,
LINC00951, PGC, DAAM2, MOCS1, BYSL, USP49, MED20, KIF6, TAF8, CCND3, KDM4C, DMRT3, DMRT2, GLIS3, GLIS3-AS1, MIR101-2, JAK2, INSL6, GLDC, KANK1, RFX3, DOCK8-AS1, DMRT1, ZNG1A, FOXD4,
PLPP6, SPATA6L, RLN1, TPD52L3, SLC1A1, INSL4, CDC37L1, AK3, RCL1, RLN2, UHRF2, IL33, DOCK8, PDCD1LG2, CD274, RANBP6, MIR4665, PLGRKT, ERMP1, MLANA, BRD10

Low copy number (1):
MID1

Set: BFTC-909
disease: carcinoma, transitional cell (Cell Line Ontology, CLO_0001949)
